positive regulation of amyloid-beta clearance
Canis lupus familiaris, Gene Ontology annotations

Any process that activates or increases the frequency, rate or extent of amyloid-beta clearance.

Identifier: GO:1900223
Synonyms: positive regulation of beta-amyloid clearance; up regulation of beta-amyloid clearance; up-regulation of beta-amyloid clearance; upregulation of beta-amyloid clearance
Parent terms: is a positive regulation of multicellular organismal process; is a regulation of amyloid-beta clearance
Regulates: positively regulates amyloid-beta clearance
Aspect: biological process
Evidence codes: IEA electronic annotation; ISS sequence or structural similarity

Genes annotated directly (2):
- APOE (apolipoprotein E): involved in, ISS; IEA
- TREM2 (triggering receptor expressed on myeloid cells 2): involved in, IEA
